GO term: ER-dependent peroxisome localization
Species: Homo sapiens
Database: Gene Ontology annotations
Description: A process in which a protein is transported to, or maintained at, a location in a peroxisome via the endoplasmic reticulum.
Identifier: GO:0106101
Parent terms: is a protein localization to peroxisome
Aspect: biological process
Evidence codes: IDA direct assay

Genes annotated directly (1):
- PEX16 (peroxisomal biogenesis factor 16): involved in, IDA (has input PEX3) PMID:19479899
